Organism: Homo sapiens
Source: miEAA, miRTarBase mature

microRNAs (9):
- hsa-miR-16-5p
- hsa-miR-26b-5p
- hsa-miR-409-5p
- hsa-miR-4766-5p
- hsa-miR-4777-3p
- hsa-miR-500a-3p
- hsa-miR-501-3p
- hsa-miR-628-5p
- hsa-miR-6748-3p

microRNA set: FDXR
